Lung Diseases, Obstructive
Homo sapiens, Harmonizome dataset HuGE Navigator Gene-Phenotype Associations

Set type: phenotype
Association: gene-phenotype associations by automated GWAS curation
Measurement: genetic association by text-mining

Genes (19):
EPHX1, SERPINA1, CFTR, IL1R1, EDNRB, COMT, ACE, SFTPC, MICB, PON1, IL1RN, IL1A, NQO1, MS4A2, EDN1, TNF, IL1B, LTC4S, EDNRA
